Organism: Mus musculus
Source: Gene Ontology annotations
Aspect: biological process
Evidence codes: IEA electronic annotation; ISO sequence orthology

Genes annotated directly (2):
- Gltp (glycolipid transfer protein): involved in, IEA; ISO
- Sgms1 (sphingomyelin synthase 1): involved in, ISO

GO term: regulation of glucosylceramide biosynthetic process
Any process that modulates the frequency, rate or extent of the chemical reactions and pathways resulting in the formation of glucosylceramide.
Identifier: GO:0046317
Synonyms: regulation of glucosylceramide anabolism; regulation of glucosylceramide biosynthesis; regulation of glucosylceramide formation; regulation of glucosylceramide synthesis
Parent terms: is a regulation of ceramide biosynthetic process
Regulates: regulates glucosylceramide biosynthetic process
